Gene set: ACP1
Organism: Homo sapiens
Source: Harmonizome dataset DEPOD Substrates of Phosphatases
Set type: phosphatase
Association: substrate-phosphatase associations from curation of literature and protein informatics databases
Measurement: association by data aggregation
acid phosphatase 1, soluble. The product of this gene belongs to the phosphotyrosine protein phosphatase family of proteins. It functions as an acid phosphatase and a protein tyrosine phosphatase by hydrolyzing protein tyrosine phosphate to protein tyrosine and orthophosphate. This enzyme also hydrolyzes orthophosphoric monoesters to alcohol and orthophosphate. This gene is genetically polymorphic, and three common alleles segregating at the corresponding locus give rise to six phenotypes. Each allele appears to encode at least two electrophoretically different isozymes, Bf and Bs, which are produced in allele-specific ratios. Multiple alternatively spliced transcript variants encoding distinct isoforms have been identified for this gene. [provided by RefSeq, Aug 2008] (NCBI Entrez Gene Database, 52)
Link: http://www.koehn.embl.de/depod/showp.php?gene=ACP1

Genes (15):
ACP1, AKT1, CTNNB1, EGFR, FABP4, FCGR2A, INSR, KDR, LAT, PDGFRB, PTK2, SLC4A1, SRC, STAT5A, ZAP70
